Rotavirus infection of children_Peripheral blood mononuclear cell_GSE2729
Homo sapiens, Harmonizome dataset GEO Signatures of Differentially Expressed Genes for Diseases

Study: GSE2729
Link: http://www.ncbi.nlm.nih.gov/geo/query/acc.cgi?acc=GSE2729
Set type: disease perturbation
Association: gene-disease associations by differential expression of gene following disease perturbation
Measurement: gene expression by microarray

Increased expression (300):
ALOX12B, BCL2, NSG1, MMP15, KATNB1, ATP6V1C1, BORCS8-MEF2B, PCDH1, CIB2, ERBB4, PTPRN, ADAM10, CHPF, PAX8, RAB27A, SIKE1, ATG4A, PIK3R2, SOCS3, SEMA6C, PGC, HLA-A, IER2, NGFR, LTC4S,
RB1, MINAR1, IRS2, NR3C2, ALPL, AMPD1, HSPA5, PDGFRB, CD160, FETUB, MAPK8IP2, PDGFRA, LLGL1, ERBB2, ALPI, CLDN4, TFDP2, PSMA7, SEC24D, TFRC, TMEM94, STARD5, ITGAV, LYZL6, SLC6A3,
ELOA, TEAD3, RBMY1E, DBN1, PSMC3IP, NMB, SSTR2, CLCNKA, PIK3R1, SLC35B1, PITPNA, TRAIP, HIC1, ADAR, TSPAN5, HERPUD1, CASP10, PAK2, SLC12A3, ADGRB2, DNAH8, HSPA2, REG1B, SOX1, KCNC4,
ATP8B3, NOVA2, FANCA, S100A3, FAM107A, NOP14, TUBB4A, PRELP, MTFR1, PPP1R37, CYP51A1, E2F2, ACAT2, CYP26A1, FOXG1, UCHL3, BAK1, APOE, PRKACA, FOXC2, LSM5, MT3, RAB36, QPRT, ATP6V1E1,
DNAJB9, MRNIP, ACOX1, HPN, DHCR24, MPZL1, IFNAR1, LIPE, CACNB1, TIMP3, PCBP4, PLCD1, PKMYT1, FANCG, FANCI, HES1, APOC2, CDT1, H1-0, HMGA2, BFSP1, FZD9, PPP3CA, RGS12, SLC8A1,
CTRB2, LTBP2, ARHGAP35, MUC5AC, CRX, CYP1A2, SMPDL3B, MAU2, MKI67, ATN1, LDHC, H3C4, DRG1, BCAP29, LOC646934, PXN, IFITM1, SCCPDH, SLC22A6, SEC61G, GFRA3, IFI27, GDE1, BTBD3, PCDHA9,
PLEKHG3, TEDAR, NDUFA9, SCFD1, TREH, BRD4, TESK2, POU3F1, GNAO1, SLC7A1, PMS2P1, ST7, SLC25A4, ACSBG1, MAD2L1, CAMK2B, TIMM17A, HOXB5, APOBEC1, PDK3, WWP2, MPHOSPH8, GRIP1, CALU, NR2C2,
BCAM, PTPN3, PPP3CC, PC, ADRA1A, ABCD1, ANG, KRT5, TRIM15, PCBP3, KCND1, LDLR, PYCR1, CNP, NFATC4, LIPC, PAPPA, SLC16A1, SLCO2B1, HPS1, SIGLEC6, PKP1, RLBP1, FOLR1, SMARCD1,
CCIN, NEAT1, TFAP2B, KRT13, IGF1R, ETS1, TSSK2, TERT, PTPRS, P2RX6, FSCN2, COX7B, ABO, SPINK5, GJC2, ACVR2A, RHCE, AQP6, SRGAP3, PRDM1, AREG, GPR12, TSPAN1, ASB4, ARL1,
SDC1, ITSN1, CD47, CEBPG, SEMA7A, GPR6, NCOA6, TERF2, ZNF674, RND1, ZNF205, KLF11, JTB, PRB4, CFLAR, CNGB1, NAPG, C1QB, TBX2, ATP1A3, COMP, FOXK2, H1-4, SLC61A1, FAS,
CDKL1, CYP2A7, NGF, NCAPH2, RBM15B, OR7E12P, IGKV1OR2-118, PTP4A1, HOXB1, PIAS4, SAMD14, MAPKAPK5-AS1, KCNJ6, SULT1B1, SPAG8, CLDN3, ADGRE2, OSR2, ZMPSTE24, KCNB2, CYP27B1, SEPTIN11, BRCA1, CD80, CHRNA1,
NAA80, GSK3B, SEL1L, SREBF2, KCND3, SCAMP5, PLTP, DOCK4, FBN2, GUK1, FBP2, ASCC3, NR6A1, ZNF141, DOC2B, HNF4A, CDK18, MRC2, ANKRD40, CSPG4, ADORA1, EXO1, ALOX5, FKBP6, BUD23

Decreased expression (300):
GRB7, CDK13, NFIC, ACVR1, TNFRSF8, ZNF623, MED22, ANKRD46, ZKSCAN4, PPT2, ARFGEF1, SRCAP, ACO1, PPIL2, HS3ST1, ENOX2, FAM32A, GPR50, CCNO, MPPED1, UMPS, TUBA4A, ABCB8, HARS2, ZNF23,
HMGCR, KHDC4, CDH16, SLC4A1, SRSF7, BBS9, RAB22A, RPL27A, DDR1, ATP5MG, SHC3, MAEA, BRD8, EFNA3, RHBDL1, KANK3, SENP5, AIP, CETN1, DBP, LRP5, CDH1, MC2R, CLN5, DIP2C,
SSTR5, SLC46A3, MED7, FADD, ZC3H14, LSS, NAIP, RPS8, ZNF140, NR1H3, CCNG2, EXD2, RPL4, SLC5A3, MAPRE2, PLCB2, WDR1, INTS9, MAP2K4, PPIL6, CP, PISD, TPM2, NUP160, MAD1L1,
HS2ST1, NUP214, MRTFA, MEST, ABCC5, S100B, SLC19A2, CCKBR, ERI3, HOXB7, SLF2, PRODH2, HUS1, PSMF1, PMPCB, RACK1, MRFAP1L1, NUP133, MFNG, AZU1, MRS2, OPN1SW, HBBP1, UBE3B, GNA12,
NPPA, LUC7L3, MFAP1, PPP1R26, SLK, ZNF217, RLIG1, SOD3, IL16, KPNA6, DGCR5, FEM1B, HTR7, IFT140, ZNF84, CYP21A2, RAB35, MANBA, NIPAL3, EIF3F, IFT38, PHEX, ABCD3, LAMB2, PNISR,
SELENBP1, PEX3, POP1, IPO7, UTF1, RALGPS1, MAK16, DHRS1, PRUNE1, CAPN5, CACNA1H, ZNF184, CTR9, FADS1, SNU13, SERPINF2, ERC1, CD40LG, RBM5, NDST1, MYH7, RGS10, GFPT2, ZNF292, MYO16,
RPL5, UBE2I, MTHFS, SLC7A4, PKP3, PQBP1, ANKRD6, MVK, HSD11B1, TEAD4, TRAF1, MAP2K5, SERPINF1, RPS10, CTDSP2, TFR2, PRKAR1B, TBL1X, SEC62, CR2, SOX21, CXCL13, ZNF354A, USP15, CLPS,
PURA, RHBDD3, PTH, TRAF5, TULP1, LORICRIN, MFAP3, PIGC, PVR, THAP3, NARS1, ITIH1, DDX42, ZBTB24, HTR1D, PCBD1, RUVBL1, ATP6V1H, CYTH2, HMX1, ZNF646, CBR4, FCHO1, RXRG, FCER1A,
DPY19L4, TK2, CLN3, CPB2, ZNF467, RBM8A, CACTIN, RPS3, CYB5R3, EIF3D, APPBP2, PREPL, GTF2H1, NCBP1, KMO, KCNC1, TP53, ELP4, CYP11B2, ODF2, PPFIA4, PDE1C, GRAP2, SPINK2, MICAL2,
HEXA, PAFAH2, PITX3, EZH1, MEF2C, CHMP7, ESRRA, KRT76, TCEAL1, APLNR, AASDHPPT, CD48, GTF3C2, ERV9-1, RNF24, GNA11, SLC22A5, OLIG2, KLC1, ASF1A, ELF4, SNRNP35, ARHGAP32, BIN1, EED,
ABCA3, TRIM32, KCNC3, LEPROTL1, CILP, TAGLN, MEOX1, KIF1B, GLS, HADHA, RPL18, ARMC8, TIMM8A, HCN2, IVNS1ABP, ADRA2A, ZNF175, SIK3, RPLP2, ACOX3, SYPL1, FMO4, DDX46, LPA, TULP2,
TBC1D4, DCUN1D4, ASB1, BCKDHA, ADAM23, SF3B3, SACS, PPM1E, LINC01963, RPL38, VAV1, RPS17, ITPR2, MFAP2, SLC25A17, COX7A1, CDH4, IZUMO4, SFTPC, ACAA1, ASXL1, POLR3F, ADSL, DLG4, CFHR3
